GO term: mRNA export from nucleus in response to heat stress
Species: Gallus gallus
Database: Gene Ontology annotations
Description: The directed movement of mRNA from the nucleus to the cytoplasm during a heat stimulus, a temperature stimulus above the optimal temperature for the organism; in particular, a process that enables an organism withstand exposure to temperatures that would otherwise lethally impair poly(A)+ mRNA-nucleus export.
Identifier: GO:0031990
Synonyms: mRNA export from cell nucleus during heat stress
Parent terms: is a mRNA export from nucleus; is a cellular response to heat; is a response to nitrogen compound
Aspect: biological process
Evidence codes: IBA biological aspect of ancestor; IEA electronic annotation

Genes annotated directly (2):
- NUP160 (nucleoporin 160): involved in, IBA
- TPR (translocated promoter region, nuclear basket protein): involved in, IEA
